Organism: Homo sapiens
Source: Harmonizome dataset Virus MINT Protein-Viral Protein Interactions
Set type: viral protein
Association: protein-viral protein associations from curated protein interaction studies
Measurement: association by literature curation

Genes (12):
- GAPDH (glyceraldehyde-3-phosphate dehydrogenase)
- RPL3 (ribosomal protein L3)
- HBB (hemoglobin subunit beta)
- NUCB2 (nucleobindin 2)
- CD74 (CD74 molecule)
- HLA-A (major histocompatibility complex, class I, A)
- GRN (granulin precursor)
- CIRSR (corepressor of RBPJ and splicing regulator)
- CERS4 (ceramide synthase 4)
- HLA-B (major histocompatibility complex, class I, B)
- CCHCR1 (coiled-coil alpha-helical rod protein 1)
- IGLL1 (immunoglobulin lambda like polypeptide 1)

Gene set: Q1HVH9
viral protein derived from Epstein-Barr virus (strain GD1) (Virus MINT)
